Organism: Caenorhabditis elegans
Source: WormEnrichr library Phenotypes WormBase 2018
Set type: genes associated with a phenotype

Genes (45):
ama-1 apy-1 arx-1 arx-2 cal-6 cbp-1 cdk-9 cmd-1 dsh-1 dsh-2 emb-31 emb-5 end-3 gad-1 gad-2 gad-3 glo-3 gut-2 gut-4 hmp-1 hmp-2 hmr-1 K08E4.2 mig-5 mom-2
mom-5 nob-1 pad-1 pop-1 rib-2 sax-7 sdz-19 sdz-28 sdz-31 skn-1 spt-4 spt-5 tat-5 tbx-11 tlf-1 ttr-58 ugt-23 ulp-2 Y52B11A.11 zoo-1

Set: gastrulation variant WBPhenotype:0000047
